microRNA set: positive regulation of cell cycle G2/M phase transition
Species: Mus musculus
Database: miEAA, miRPathDB GO Biological process mature

microRNAs (3):
- mmu-miR-206-3p
- mmu-miR-1a-3p
- mmu-miR-222-3p
